# Pulmonary Venous Return Anomaly

Organism: Homo sapiens
Source: Enrichr library GeDiPNet 2023
Set type: genes associated with a disease
Resource: http://gedipnet.bicnirrh.res.in/

Genes (15):
CITED2 CRELD1 DHCR24 DLL3 GATA4 GATA6 GDF1 HES7 LFNG MESP2 MMP21 NR2F2 RIPPLY2 TBX5 WT1
